# PDLIM7

Organism: Homo sapiens
Source: miEAA, TransmiR Transcription factors precursor

microRNAs (1):
hsa-mir-10b
